Organism: Homo sapiens
Source: TransmiR v3, ChIP-seq

Level 1: binding at a predicted promoter (2):
- hsa-mir-12136
- hsa-mir-8089

Level 2: binding at a promoter supported by high-throughput data (1):
- hsa-mir-6866

Transcription factor: ZNF658 (zinc finger protein 658)
